Gene list: EEF2K
Species: Homo sapiens
Database: Harmonizome dataset Pathway Commons Protein-Protein Interactions
Description: eukaryotic elongation factor 2 kinase. This gene encodes a highly conserved protein kinase in the calmodulin-mediated signaling pathway that links activation of cell surface receptors to cell division. This kinase is involved in the regulation of protein synthesis. It phosphorylates eukaryotic elongation factor 2 (EEF2) and thus inhibits the EEF2 function. The activity of this kinase is increased in many cancers and may be a valid target for anti-cancer treatment. [provided by RefSeq, Jul 2008] (NCBI Entrez Gene Database, 29904)
Link: http://www.ncbi.nlm.nih.gov/gene/29904
Set type: interacting protein
Association: protein-protein associations from low-throughput or high-throughput protein-protein interaction data
Measurement: association by data aggregation

Genes (49):
AARS1 ACACA ACADVL ACTR2 ALB BTRC CALR CALU CCNB1 CDK1 DENR DPP9 DUS3L EEF2 EIF4A3 ELAVL1 FBXW11 MAPK11 MAPK12 MAPK13 MAPK14 MAPK8 MAPK9 MAPKAPK2 MAPKAPK3
MAPKAPK5 METAP2 MTOR OSGEP PA2G4 PANK4 PRKAA1 PRKAA2 PRKACA PRKAR1B RAE1 RANGAP1 RPS6KA1 RPS6KB1 RPS6KB2 SKP1 SRP14 SRP9 THG1L TP53RK TRPM7 UBC UBE3C WDFY3
